Rubrivivax gelatinosus: curated Gene Ontology annotations
Source: UniProt-GOA
Evidence codes: EXP inferred from experiment; IDA direct assay; ISS sequence or structural similarity

hydro-lyase activity (molecular function, GO:0016836)
- crtC (Acyclic carotenoid 1,2-hydratase): enables, IDA PMID:12745254

spheroidene monooxygenase activity (molecular function, GO:0043823)
- crtA (Spheroidene monooxygenase): enables, EXP PMID:19136077

carotenoid metabolic process (biological process, GO:0016116)
- crtC: involved in, IDA PMID:12745254

spheroidene biosynthetic process (biological process, GO:1901180)
- crtC: involved in, IDA PMID:12745254

periplasmic space (cellular component, GO:0042597)
- copI (Copper-resistant cuproprotein CopI): located in, EXP PMID:34791351; located in, EXP PMID:26396241

plasma membrane (cellular component, GO:0005886)
- ccoP (Cbb3-type cytochrome c oxidase subunit CcoP): located in, ISS
